prolactin signaling pathway
Gallus gallus, Gene Ontology annotations

The series of molecular signals initiated by the binding of the peptide hormone prolactin to its receptor on the surface of a target cell, and ending with the regulation of a downstream cellular process, e.g. transcription.

Identifier: GO:0038161
Synonyms: PRL signaling pathway; prolactin-mediated signaling pathway
Parent terms: is a hormone-mediated signaling pathway; is a cytokine-mediated signaling pathway
Aspect: biological process
Evidence codes: IEA electronic annotation

Genes annotated directly (2):
- PRL (prolactin): involved in, IEA
- PRLR (prolactin receptor): involved in, IEA
